Phenotype: abolished MCM complex assembly
Species: Schizosaccharomyces pombe
Database: PomBase single-locus phenotype annotations
Description: A cellular process phenotype observed in the vegetative growth phase of the life cycle in which MCM complex assembly is abolished.
Identifier: FYPO:0001277
Synonyms: abolished MCM complex assembly during vegetative growth; MCM complex assembly abolished
Parent terms: is a abnormal MCM complex assembly

Genes whose perturbation gives this phenotype (2):
- mcm2 (MCM DNA helicase complex subunit Mcm2): cdc19-M3 (amino_acid_mutation, Knockdown, Co-immunoprecipitation experiment) PMID:9658174; cdc19-M5 (amino_acid_mutation, Knockdown, Co-immunoprecipitation experiment) PMID:9658174; cdc19-M2 (amino_acid_mutation, Knockdown, Co-immunoprecipitation experiment) PMID:9658174; 9 more
- mcm4 (MCM DNA helicase complex subunit Mcm4): cdc21-M68 (unknown, Not assayed or wild type, Co-immunoprecipitation experiment) PMID:9658174
